Organism: Mus musculus
Source: miEAA, miRTarBase mature

microRNAs (4):
- mmu-miR-362-5p
- mmu-miR-425-5p
- mmu-miR-541-5p
- mmu-miR-7b-5p

microRNA set: Ncs1
